diabetes mellitus (part 1 of 2)
Danio rerio, Alliance of Genome Resources disease annotations

A glucose metabolism disease that is characterized by chronic hyperglycaemia with disturbances of carbohydrate, fat and protein metabolism resulting from defects in insulin secretion, insulin action, or both.

Identifier: DOID:9351
Synonyms: diabetes
Parent terms: is a endocrine system disease; is a glucose metabolism disease
Child terms with annotated genes: Donohue syndrome (2); maturity-onset diabetes of the young (25); microcephaly, epilepsy, and diabetes syndrome (2); thiamine-responsive megaloblastic anemia syndrome (3); pancreatic hypoplasia-diabetes-congenital heart disease syndrome (1); Woodhouse-Sakati syndrome (1); gestational diabetes (76); prediabetes syndrome (20); neonatal diabetes mellitus (18); Diabetes Complications (297); type 2 diabetes mellitus (719); type 1 diabetes mellitus (251)
Further genes annotated only to more specific terms: 540
Evidence codes: IEA electronic annotation; TAS traceable author statement

Associated genes (690):
- aacs: implicated via orthology, IEA based on Aacs (Rno)
- aanat1: marker via orthology, IEA based on Aanat (Rno)
- aanat2: marker via orthology, IEA based on Aanat (Rno)
- abat: implicated via orthology, IEA based on Abat (Rno)
- abcc2: marker via orthology, IEA based on Abcc2 (Rno)
- abcc3: marker via orthology, IEA based on Abcc3 (Rno)
- abcc9 (ATP binding cassette subfamily C member 9): marker via orthology, IEA based on Abcc9 (Rno)
- abcg2a: marker via orthology, IEA based on Abcg2 (Rno)
- abcg2d: marker via orthology, IEA based on Abcg2 (Rno)
- abcg5: marker via orthology, IEA based on Abcg5 (Rno)
- abcg8: marker via orthology, IEA based on Abcg8 (Rno)
- acaa1 (acetyl-CoA acyltransferase 1): marker via orthology, IEA based on Acaa1a (Rno)
- ache: marker via orthology, IEA based on Ache (Rno)
- acmsd: implicated via orthology, IEA based on Acmsd (Rno)
- acot21: marker via orthology, IEA based on Acot2 (Rno)
- acot22: marker via orthology, IEA based on Acot2 (Rno)
- acp1: implicated via orthology, IEA based on ACP1 (Hsa)
- acp5a: marker via orthology, IEA based on Acp5 (Rno)
- acp5b: marker via orthology, IEA based on Acp5 (Rno)
- acsl3a: marker via orthology, IEA based on Acsl3 (Rno)
- acsl3b: marker via orthology, IEA based on Acsl3 (Rno)
- acsl6: marker via orthology, IEA based on Acsl6 (Rno)
- ada: marker via orthology, IEA based on Ada (Rno)
- adcyap1a: marker via orthology, IEA based on Adcyap1 (Rno)
- adcyap1b: marker via orthology, IEA based on Adcyap1 (Rno)
- adipoqa: marker via orthology, IEA based on Adipoq (Rno)
- adipoqb: marker via orthology, IEA based on Adipoq (Rno)
- adipor2: implicated via orthology, IEA based on Adipor2 (Rno)
- adka (adenosine kinase a): marker via orthology, IEA based on Adk (Rno)
- adkb (adenosine kinase b): marker via orthology, IEA based on Adk (Rno)
- admb: marker via orthology, IEA based on Adm (Rno)
- adora2aa: marker via orthology, IEA based on Adora2a (Rno)
- adora2ab: marker via orthology, IEA based on Adora2a (Rno)
- adra1ab: marker via orthology, IEA based on Adra1a (Rno)
- adrb1 (adrenoceptor beta 1): marker via orthology, IEA based on Adrb1 (Rno)
- adrb3b: marker via orthology, IEA based on Adrb3 (Rno)
- adss1: marker via orthology, IEA based on Adss1 (Rno)
- agtr2: marker via orthology, IEA based on Agtr2 (Rno)
- akr1b1.1 (aldo-keto reductase family 1, member B1 (aldose reductase), tandem duplicate 1): marker via orthology, IEA based on Akr1b1 (Rno)
- akr1b1.2: marker via orthology, IEA based on Akr1b1 (Rno)
- akt1 (AKT serine/threonine kinase 1): marker via orthology, IEA based on Akt1 (Rno)
- alad: implicated via orthology, IEA based on Alad (Rno) | marker via orthology, IEA based on ALAD (Hsa), Alad (Rno)
- alas1: marker via orthology, IEA based on Alas1 (Rno)
- aldob: marker via orthology, IEA based on Aldob (Rno)
- angpt1: marker via orthology, IEA based on Angpt1 (Rno)
- angpt2a: marker via orthology, IEA based on Angpt2 (Rno)
- anxa1a: marker via orthology, IEA based on Anxa1 (Rno)
- anxa1b: marker via orthology, IEA based on Anxa1 (Rno)
- anxa1c: marker via orthology, IEA based on Anxa1 (Rno)
- anxa1d: marker via orthology, IEA based on Anxa1 (Rno)
- anxa2a: marker via orthology, IEA based on Anxa2 (Rno)
- anxa2b: marker via orthology, IEA based on Anxa2 (Rno)
- aoc1: marker via orthology, IEA based on Aoc1 (Rno)
- aoc2: implicated via orthology, IEA based on Aoc3 (Rno)
- apcs: implicated via orthology, IEA based on Crp (Rno)
- apoa1a: implicated via orthology, IEA based on Apoa1 (Rno)
- apoa1b: implicated via orthology, IEA based on Apoa1 (Rno)
- apoba: marker via orthology, IEA based on APOB (Hsa), Apob (Rno)
- apobb.1: marker via orthology, IEA based on APOB (Hsa), Apob (Rno)
- apobb.2: marker via orthology, IEA based on APOB (Hsa), Apob (Rno)
- apoc2: marker via orthology, IEA based on APOC2 (Hsa)
- apoea: implicated via orthology, IEA based on APOE (Hsa) | marker via orthology, IEA based on Apoe (Rno)
- apoeb: implicated via orthology, IEA based on APOE (Hsa) | marker via orthology, IEA based on Apoe (Rno)
- aprt: marker via orthology, IEA based on Aprt (Rno)
- aqp1a.1: marker via orthology, IEA based on Aqp1 (Rno)
- aqp1a.2: marker via orthology, IEA based on Aqp1 (Rno)
- ar: marker via orthology, IEA based on Ar (Rno)
- arg2: marker via orthology, IEA based on Arg2 (Rno)
- arpc3: marker via orthology, IEA based on ARPC3 (Hsa)
- ass1: marker via orthology, IEA based on Ass1 (Rno)
- atg7: marker via orthology, IEA based on Atg7 (Rno)
- atp2a1: marker via orthology, IEA based on Atp2a1 (Rno)
- atp2a2a: marker via orthology, IEA based on Atp2a2 (Rno)
- atp5f1a: marker via orthology, IEA based on Atp5f1a (Rno)
- atp5f1b: marker via orthology, IEA based on Atp5f1b (Rno)
- atp5pd: marker via orthology, IEA based on Atp5pd (Rno)
- atp5pf: marker via orthology, IEA based on Atp5pf (Rno)
- bada: implicated via orthology, IEA based on Bad (Rno)
- badb (BCL2 associated agonist of cell death b): implicated via orthology, IEA based on Bad (Rno)
- baxa: marker via orthology, IEA based on Bax (Rno)
- bckdha: marker via orthology, IEA based on Bckdha (Rno)
- bckdhb: marker via orthology, IEA based on Bckdhb (Rno)
- bcl2a: marker via orthology, IEA based on Bcl2 (Rno)
- bcl2l1: implicated via orthology, IEA based on Bcl2l1 (Rno)
- bdh1: marker via orthology, IEA based on Bdh1 (Rno)
- bdkrb2: marker via orthology, IEA based on Bdkrb2 (Rno)
- bdnf: marker via orthology, IEA based on Bdnf (Rno)
- becn1: marker via orthology, IEA based on Becn1 (Rno)
- bglapl: marker via orthology, IEA based on Bglap (Rno)
- bmal1a (basic helix-loop-helix ARNT like 1a): implicated via orthology, IEA based on Bmal1 (Mmu) | marker via orthology, IEA based on Bmal1 (Rno)
- bmal1b: implicated via orthology, IEA based on Bmal1 (Mmu) | marker via orthology, IEA based on Bmal1 (Rno)
- bmp5: implicated via orthology, IEA based on gbb (Dme)
- bmp6: implicated via orthology, IEA based on gbb (Dme)
- bmp7a (bone morphogenetic protein 7a): implicated via orthology, IEA based on gbb (Dme)
- bmp7b: implicated via orthology, IEA based on gbb (Dme)
- bmpr2b: marker via orthology, IEA based on Bmpr2 (Rno)
- btc: implicated via orthology, IEA based on BTC (Hsa)
- cad: marker via orthology, IEA based on Cad (Rno)
- calca: marker via orthology, IEA based on Calca (Rno)
- cald1a: marker via orthology, IEA based on Cald1 (Rno)
- cald1b: marker via orthology, IEA based on Cald1 (Rno)
- capn10: marker via orthology, IEA based on Capn10 (Rno)
- carhsp1: marker via orthology, IEA based on Carhsp1 (Rno)
- casp3a: marker via orthology, IEA based on Casp3 (Rno)
- casp3b: marker via orthology, IEA based on Casp3 (Rno)
- casp6a: implicated via orthology, IEA based on Casp6 (Rno)
- casp6b.1: implicated via orthology, IEA based on Casp6 (Rno)
- casp6b.2: implicated via orthology, IEA based on Casp6 (Rno)
- casp8: marker via orthology, IEA based on Casp8 (Rno)
- caspa: marker via orthology, IEA based on Casp1 (Rno)
- casr: marker via orthology, IEA based on Casr (Rno)
- cat: marker via orthology, IEA based on Cat (Rno)
- cav1 (caveolin 1): marker via orthology, IEA based on Cav1 (Rno)
- cbr1: marker via orthology, IEA based on Cbr1 (Rno)
- cbsa: marker via orthology, IEA based on Cbs (Rno)
- cbsb: marker via orthology, IEA based on Cbs (Rno)
- cckbrb (cholecystokinin B receptor b): marker via orthology, IEA based on Cckbr (Rno)
- ccl35.1: marker via orthology, IEA based on CCL5 (Hsa)
- ccl35.2: marker via orthology, IEA based on CCL5 (Hsa), Ccl2 (Rno) | implicated via orthology, IEA based on Ccl2 (Rno)
- ccl38.1 (chemokine (C-C motif) ligand 38, duplicate 1): implicated via orthology, IEA based on Ccl2 (Rno)
- ccl38.6: implicated via orthology, IEA based on Ccl2 (Rno)
- ccn2a: marker via orthology, IEA based on Ccn2 (Rno)
- ccna2: marker via orthology, IEA based on Ccna2 (Rno)
- ccnb1: marker via orthology, IEA based on Ccnb1 (Rno)
- ccnd3: marker via orthology, IEA based on Ccnd3 (Rno)
- ccndx: marker via orthology, IEA based on Ccnd3 (Rno)
- ccnt1: marker via orthology, IEA based on Ccnt1 (Rno)
- ccr11.1: marker via orthology, IEA based on Ccr5 (Rno)
- cd36: marker via orthology, IEA based on Cd36 (Rno)
- cd40lg: marker via orthology, IEA based on CD40LG (Hsa), Cd40lg (Rno)
- cdh1: marker via orthology, IEA based on CDH1 (Hsa)
- cdk9: marker via orthology, IEA based on Cdk9 (Rno)
- cdkal1 (CDKAL1 threonylcarbamoyladenosine tRNA methylthiotransferase): implicated via orthology, IEA based on CDKAL1 (Hsa)
- cdkn1a: marker via orthology, IEA based on Cdkn1a (Rno)
- cel.1: marker via orthology, IEA based on Cel (Rno)
- cel.2: marker via orthology, IEA based on Cel (Rno)
- cfd: marker via orthology, IEA based on Cfd (Rno)
- cftr: implicated, TAS (pd1049) PMID:26153247
- chata: marker via orthology, IEA based on Chat (Rno)
- clocka: implicated via orthology, IEA based on Clock (Mmu)
- clockb: implicated via orthology, IEA based on Clock (Mmu)
- clu: marker via orthology, IEA based on Clu (Rno)
- cnr1: marker via orthology, IEA based on Cnr1 (Rno)
- comta: implicated via orthology, IEA based on Comt (Rno)
- comtb: implicated via orthology, IEA based on Comt (Rno)
- cp: marker via orthology, IEA based on Cp (Rno)
- cpb2: marker via orthology, IEA based on CPB2 (Hsa)
- cps1: marker via orthology, IEA based on Cps1 (Rno)
- crhb: marker via orthology, IEA based on Crh (Rno)
- crp3: implicated via orthology, IEA based on Crp (Rno)
- crp4: implicated via orthology, IEA based on Crp (Rno)
- crp6: implicated via orthology, IEA based on Crp (Rno)
- crp7: implicated via orthology, IEA based on Crp (Rno)
- cs: marker via orthology, IEA based on Cs (Rno)
- csf1a: marker via orthology, IEA based on Csf1 (Rno)
- csf1b: marker via orthology, IEA based on Csf1 (Rno)
- csf1ra: implicated via orthology, IEA based on CSF1R (Hsa) | marker via orthology, IEA based on Csf1r (Rno)
- csf1rb: marker via orthology, IEA based on Csf1r (Rno) | implicated via orthology, IEA based on CSF1R (Hsa)
- ctsba: marker via orthology, IEA based on Ctsb (Rno) | implicated via orthology, IEA based on CTSB (Hsa)
- ctsbb: marker via orthology, IEA based on Ctsb (Rno) | implicated via orthology, IEA based on CTSB (Hsa)
- ctsc: marker via orthology, IEA based on Ctsc (Rno)
- ctsl.1: marker via orthology, IEA based on Ctsl (Rno)
- ctsla: marker via orthology, IEA based on Ctsl (Rno)
- ctslb.4: marker via orthology, IEA based on Ctsl (Rno)
- cxcl12a: marker via orthology, IEA based on Cxcl12 (Rno)
- cxcl12b: marker via orthology, IEA based on Cxcl12 (Rno)
- cyba: marker via orthology, IEA based on Cyba (Rno)
- cybb: marker via orthology, IEA based on Cybb (Rno)
- cyp11a1.1: marker via orthology, IEA based on Cyp11a1 (Rno)
- cyp11a1.2: marker via orthology, IEA based on Cyp11a1 (Rno)
- cyp11c1: implicated via orthology, IEA based on CYP11B2 (Hsa) | marker via orthology, IEA based on Cyp11b2 (Rno)
- cyp19a1a (cytochrome P450 family 19 subfamily A member 1a): marker via orthology, IEA based on Cyp19a1 (Rno)
- cyp19a1b: marker via orthology, IEA based on Cyp19a1 (Rno)
- cyp1a: implicated via orthology, IEA based on CYP1A1 (Hsa), Cyp1a1 (Rno)
- cyp26b1: marker via orthology, IEA based on Cyp26b1 (Rno)
- cyp27b1: implicated via orthology, IEA based on Cyp27b1 (Rno)
- cyp2y3: implicated via orthology, IEA based on CYP2C9 (Hsa) | marker via orthology, IEA based on Cyp2b1 (Rno)
- cyp51a1: marker via orthology, IEA based on Cyp51 (Rno)
- dbh: marker via orthology, IEA based on Dbh (Rno)
- dcn: marker via orthology, IEA based on Dcn (Rno)
- dhodh: marker via orthology, IEA based on Dhodh (Rno)
- dll4: marker via orthology, IEA based on Dll4 (Rno)
- dnajc3a: implicated via orthology, IEA based on DNAJC3 (Hsa)
- dnajc3b: implicated via orthology, IEA based on DNAJC3 (Hsa)
- drd1b: marker via orthology, IEA based on Drd1 (Rno)
- drd2a: marker via orthology, IEA based on Drd2 (Rno)
- drd2b: marker via orthology, IEA based on Drd2 (Rno)
- dusp1: marker via orthology, IEA based on Dusp1 (Rno)
- dut: implicated via orthology, IEA based on DUT (Hsa)
- ece1: marker via orthology, IEA based on Ece1 (Rno)
- edn1: implicated via orthology, IEA based on Edn1 (Rno)
- ednraa: implicated via orthology, IEA based on Ednra (Rno)
- ednrab: implicated via orthology, IEA based on Ednra (Rno)
- eef2b (eukaryotic translation elongation factor 2b): marker via orthology, IEA based on Eef2 (Rno)
- eef2l2: marker via orthology, IEA based on Eef2 (Rno)
- egfra: implicated via orthology, IEA based on Egfr (Rno) | marker via orthology, IEA based on EGFR (Hsa)
- egfrb: marker via orthology, IEA based on EGFR (Hsa)
- elna: marker via orthology, IEA based on Eln (Rno)
- eno2 (enolase 2): marker via orthology, IEA based on Eno2 (Rno)
- enpp1: implicated via orthology, IEA based on ENPP1 (Hsa)
- enpp2: marker via orthology, IEA based on Enpp2 (Rno)
- enpp2l: marker via orthology, IEA based on Enpp2 (Rno)
- ep300a: implicated via orthology, IEA based on Ep300 (Rno)
- ep300b: implicated via orthology, IEA based on Ep300 (Rno)
- epoa: marker via orthology, IEA based on Epo (Rno)
- epob: marker via orthology, IEA based on Epo (Rno)
- epor: marker via orthology, IEA based on Epor (Rno)
- epx: marker via orthology, IEA based on Mpo (Rno)
- ercc1: marker via orthology, IEA based on Ercc1 (Rno)
- ercc4: marker via orthology, IEA based on Ercc4 (Rno)
- eslec: implicated via orthology, IEA based on Reg1a (Rno)
- esr1: marker via orthology, IEA based on Esr1 (Rno)
- ets1: marker via orthology, IEA based on Ets1 (Rno)
- ezh2 (enhancer of zeste 2 polycomb repressive complex 2 subunit): marker via orthology, IEA based on Ezh2 (Rno)
- f11r.1: marker via orthology, IEA based on F11r (Rno)
- f11r.2 (F11 receptor, tandem duplicate 2): marker via orthology, IEA based on F11r (Rno)
- f3a: marker via orthology, IEA based on F3 (Hsa)
- f3b: marker via orthology, IEA based on F3 (Hsa)
- f7: marker via orthology, IEA based on F7 (Hsa), F7 (Rno) | implicated via orthology, IEA based on F7 (Rno)
- f7i: implicated via orthology, IEA based on F7 (Rno) | marker via orthology, IEA based on F7 (Hsa), F7 (Rno)
- fabp2: marker via orthology, IEA based on Fabp2 (Rno)
- fabp3: marker via orthology, IEA based on Fabp3 (Rno)
- fabp4a: marker via orthology, IEA based on Fabp4 (Rno)
- fabp4b: marker via orthology, IEA based on Fabp4 (Rno)
- fads2: marker via orthology, IEA based on Fads1 (Rno)
- fas: marker via orthology, IEA based on Fas (Rno)
- faslg: marker via orthology, IEA based on Faslg (Rno)
- fbn1: marker via orthology, IEA based on Fbn1 (Rno)
- fgf2 (fibroblast growth factor 2): marker via orthology, IEA based on Fgf2 (Rno)
- fgf21: marker via orthology, IEA based on Fgf21 (Rno)
- flt1: marker via orthology, IEA based on Flt1 (Rno)
- fn1a: marker via orthology, IEA based on FN1 (Hsa)
- fn1b: marker via orthology, IEA based on FN1 (Hsa)
- foxa2: marker via orthology, IEA based on Foxa2 (Rno)
- foxa3: marker via orthology, IEA based on Foxa3 (Rno)
- foxo1a: implicated via orthology, IEA based on daf-16 (Cel)
- foxo1b: implicated via orthology, IEA based on daf-16 (Cel)
- foxo3a: implicated via orthology, IEA based on daf-16 (Cel) | marker via orthology, IEA based on Foxo3 (Rno)
- foxo3b: implicated via orthology, IEA based on daf-16 (Cel) | marker via orthology, IEA based on Foxo3 (Rno)
- foxo4: implicated via orthology, IEA based on daf-16 (Cel)
- foxo6a: implicated via orthology, IEA based on daf-16 (Cel)
- foxo6b: implicated via orthology, IEA based on daf-16 (Cel)
- foxp3a: marker via orthology, IEA based on Foxp3 (Rno)
- foxp3b: marker via orthology, IEA based on Foxp3 (Rno)
- fuca1.1: marker via orthology, IEA based on FUCA1 (Hsa)
- fuca1.2: marker via orthology, IEA based on FUCA1 (Hsa)
- furina: marker via orthology, IEA based on Furin (Rno)
- g6pc1a.1: marker via orthology, IEA based on G6pc1 (Rno)
- g6pc1b: marker via orthology, IEA based on G6pc1 (Rno)
- g6pd: implicated via orthology, IEA based on G6PD (Hsa) | marker via orthology, IEA based on G6pd (Rno)
- gabbr1a: marker via orthology, IEA based on Gabbr1 (Rno)
- gabbr1b: marker via orthology, IEA based on Gabbr1 (Rno)
- gad1a: implicated via orthology, IEA based on Gad1 (Rno)
- gad1b: implicated via orthology, IEA based on Gad1 (Rno)
- gal: marker via orthology, IEA based on Gal (Rno)
- gapdh: marker via orthology, IEA based on Gapdh (Rno)
- gata4 (GATA binding protein 4): marker via orthology, IEA based on Gata4 (Rno)
- gc (GC vitamin D binding protein): marker via orthology, IEA based on GC (Hsa)
- gck: implicated via orthology, IEA based on GCK (Hsa)
- gfpt1 (glutamine--fructose-6-phosphate transaminase 1): marker via orthology, IEA based on Gfpt1 (Rno)
- ggt1a: marker via orthology, IEA based on GGT1 (Hsa), Ggt1 (Rno)
- ggt1b: marker via orthology, IEA based on GGT1 (Hsa)
- gh1: implicated via orthology, IEA based on Gh1 (Rno) | marker via orthology, IEA based on GH1 (Hsa), Gh1 (Rno)
- ghra: marker via orthology, IEA based on Ghr (Rno)
- ghrb: marker via orthology, IEA based on Ghr (Rno)
- ghrh: implicated via orthology, IEA based on Ghrh (Rno)
- ghrhrl: marker via orthology, IEA based on Ghrhr (Rno)
- ghrl: marker via orthology, IEA based on GHRL (Hsa); IEA based on Ghrl (Rno)
- gip: marker via orthology, IEA based on Gip (Rno)
- gipr: implicated via orthology, IEA based on GIPR (Hsa)
- gja1b: implicated via orthology, IEA based on Gja1 (Rno)
- gja5a: implicated via orthology, IEA based on Gja5 (Rno)
- gja5b: implicated via orthology, IEA based on Gja5 (Rno)
- gjb8: marker via orthology, IEA based on Gjb2 (Rno), Gjb6 (Rno)
- glcci1a: marker via orthology, IEA based on Glcci1 (Rno)
- glo1: implicated via orthology, IEA based on GLO1 (Hsa)
- glrx (glutaredoxin (thioltransferase)): marker via orthology, IEA based on Glrx (Rno)
- glula: marker via orthology, IEA based on Glul (Rno)
- glulb: marker via orthology, IEA based on Glul (Rno)
- gnat1: marker via orthology, IEA based on Gnat1 (Rno)
- gnb3a: implicated via orthology, IEA based on GNB3 (Hsa)
- gnb3b: implicated via orthology, IEA based on GNB3 (Hsa)
- gnmt (glycine N-methyltransferase): marker via orthology, IEA based on Gnmt (Rno)
- gpr22a: marker via orthology, IEA based on Gpr22 (Rno)
- gpr22b: marker via orthology, IEA based on Gpr22 (Rno)
- gpx1a: marker via orthology, IEA based on Gpx1 (Rno)
- gpx1b: marker via orthology, IEA based on Gpx1 (Rno)
- gpx3: marker via orthology, IEA based on Gpx3 (Rno)
- grin1a: marker via orthology, IEA based on Grin1 (Rno)
- grin2ba: marker via orthology, IEA based on Grin2b (Rno)
- grin2bb: marker via orthology, IEA based on Grin2b (Rno)
- grk1a: marker via orthology, IEA based on Grk1 (Rno)
- gsk3ab: marker via orthology, IEA based on Gsk3a (Rno)
- gsr: marker via orthology, IEA based on GSR (Hsa), Gsr (Rno)
- gsta.1: marker via orthology, IEA based on Gsta4 (Rno)
- gstm.1: implicated via orthology, IEA based on GSTM1 (Hsa)
- gstm.2: implicated via orthology, IEA based on GSTM1 (Hsa)
- gstt1a: implicated via orthology, IEA based on GSTT1 (Hsa)
- gstt1b: implicated via orthology, IEA based on GSTT1 (Hsa)
- guk1b: marker via orthology, IEA based on Guk1 (Rno)
- gzm3.2: marker via orthology, IEA based on Cma1 (Rno)
- h6pd: implicated via orthology, IEA based on H6pd (Rno)
- hadh: marker via orthology, IEA based on Hadh (Rno)
- hbba2: implicated via orthology, IEA based on HBB (Hsa); IEA based on Hbb-b1 (Rno) | marker via orthology, IEA based on Hbb-bt (Rno)
- hcn2b: marker via orthology, IEA based on Hcn2 (Rno)
- her12: marker via orthology, IEA based on Hes5 (Rno)
- her15.1: marker via orthology, IEA based on Hes5 (Rno)
- her15.2: marker via orthology, IEA based on Hes5 (Rno)
- her4.1: marker via orthology, IEA based on Hes5 (Rno)
- her4.2: marker via orthology, IEA based on Hes5 (Rno)
- hey1: marker via orthology, IEA based on Hey1 (Rno)
- hgfa: marker via orthology, IEA based on HGF (Hsa)
- hgfb: marker via orthology, IEA based on HGF (Hsa), Hgf (Rno)
- hif1aa: marker via orthology, IEA based on Hif1a (Rno)
- hif1ab (hypoxia inducible factor 1 subunit alpha b): marker via orthology, IEA based on Hif1a (Rno)
- hmbsb: marker via orthology, IEA based on Hmbs (Rno)
- hmgb1a: marker via orthology, IEA based on Hmgb1 (Rno)
- hmgb1b: marker via orthology, IEA based on Hmgb1 (Rno)
- hmgcl: marker via orthology, IEA based on Hmgcl (Rno)
- hmgcra: implicated via orthology, IEA based on HMGCR (Hsa), Hmgcr (Rno)
- hmgcrb: implicated via orthology, IEA based on HMGCR (Hsa), Hmgcr (Rno)
- hmgcs1: marker via orthology, IEA based on Hmgcs1 (Rno), Hmgcs2 (Rno)
- hmox1a (heme oxygenase 1a): marker via orthology, IEA based on Hmox1 (Rno)
- hnf4a: marker via orthology, IEA based on Hnf4a (Rno)
- hnrpkl: implicated via orthology, IEA based on Hnrnpk (Rno)
- hp: marker via orthology, IEA based on HP (Hsa), Hp (Rno)
- hprt1: marker via orthology, IEA based on Hprt1 (Rno)
- hrasa: marker via orthology, IEA based on Hras (Rno)
- hrasb: marker via orthology, IEA based on Hras (Rno)
- hsp90aa1.1: marker via orthology, IEA based on Hsp90aa1 (Rno)
- hsp90aa1.2: marker via orthology, IEA based on Hsp90aa1 (Rno)
- hspd1: marker via orthology, IEA based on Hspd1 (Rno)
- hspg2: marker via orthology, IEA based on Hspg2 (Rno)
- htr2aa (5-hydroxytryptamine receptor 2Aa): marker via orthology, IEA based on Htr2a (Rno)
- htr2ab: marker via orthology, IEA based on Htr2a (Rno)
- htra1a: marker via orthology, IEA based on HTRA1 (Hsa)
- htra1b: marker via orthology, IEA based on HTRA1 (Hsa)
- ica1: implicated via orthology, IEA based on Ica1 (Rno)
- icam3: marker via orthology, IEA based on ICAM1 (Hsa), Icam1 (Rno)
- ide: marker via orthology, IEA based on Ide (Rno)
- ifng1: marker via orthology, IEA based on Ifng (Rno)
- igf1: marker via orthology, IEA based on IGF1 (Hsa), Igf1 (Rno)
- igf1ra: marker via orthology, IEA based on IGF1R (Hsa), Igf1r (Rno) | implicated via orthology, IEA based on InR (Dme), daf-2 (Cel)
- igf1rb: implicated via orthology, IEA based on InR (Dme), daf-2 (Cel) | marker via orthology, IEA based on IGF1R (Hsa), Igf1r (Rno)
- igf2a: implicated via orthology, IEA based on IGF2 (Hsa) | marker via orthology, IEA based on Igf2 (Rno)
- igf2b: implicated via orthology, IEA based on IGF2 (Hsa) | marker via orthology, IEA based on Igf2 (Rno)
